semaphorin-plexin signaling pathway involved in axon guidance (GO:1902287)
Mus musculus, miEAA, GO Annotations indirect mature

microRNAs (76):
mmu-miR-3076-5p, mmu-miR-466e-3p, mmu-miR-24-3p, mmu-miR-344e-3p, mmu-miR-106b-5p, mmu-miR-362-3p, mmu-miR-1933-3p, mmu-miR-200b-3p, mmu-miR-5101, mmu-miR-344d-3p, mmu-miR-26a-5p, mmu-miR-509-5p, mmu-miR-3967, mmu-miR-431-5p, mmu-miR-1969, mmu-miR-467g, mmu-miR-692, mmu-miR-27b-3p, mmu-miR-706, mmu-miR-3091-3p, mmu-miR-339-3p, mmu-miR-466d-3p, mmu-miR-149-5p, mmu-miR-466l-5p, mmu-miR-15a-5p,
mmu-miR-495-3p, mmu-miR-1192, mmu-miR-466m-3p, mmu-miR-5121, mmu-miR-466a-3p, mmu-miR-466i-5p, mmu-miR-466b-3p, mmu-miR-200c-3p, mmu-miR-340-5p, mmu-miR-369-3p, mmu-miR-466d-5p, mmu-miR-200a-3p, mmu-miR-327, mmu-miR-665-3p, mmu-miR-466c-3p, mmu-miR-3074-2-3p, mmu-miR-194-5p, mmu-miR-105, mmu-miR-1894-5p, mmu-miR-2861, mmu-miR-466o-3p, mmu-miR-139-3p, mmu-miR-3089-3p, mmu-miR-466p-3p, mmu-miR-374b-5p,
mmu-miR-3474, mmu-miR-466k, mmu-miR-3086-3p, mmu-miR-297b-3p, mmu-miR-93-5p, mmu-miR-429-3p, mmu-miR-410-3p, mmu-miR-677-5p, mmu-miR-3473c, mmu-miR-223-3p, mmu-miR-17-5p, mmu-miR-743b-3p, mmu-miR-880-3p, mmu-miR-20b-5p, mmu-miR-669e-5p, mmu-miR-324-3p, mmu-miR-329-3p, mmu-miR-466i-3p, mmu-miR-30e-5p, mmu-miR-124-3p, mmu-miR-106a-5p, mmu-miR-20a-5p, mmu-miR-9-5p, mmu-miR-758-3p, mmu-miR-743a-3p,
mmu-miR-1b-5p
